Organism: Homo sapiens
Source: ChEA3 tissue library, heart
Content: genes co-expressed with the factor in samples of this tissue

Co-expressed genes (300):
ZNF546, HERC1, MYO9A, ZNF793, SLC25A16, TTC21B, POLK, INO80D, FAM221A, RP11-9J18.1, ZBTB25, KLRD1, ZNF780B, ZNF527, ZNF829, ZNF562, TRPM7, ZNF674, SMG1P1, MTO1, N4BP2L2, MKLN1, CDKL5, FOXP2, ANKAR,
EML1, ZNF788P, BCLAF3, MYCBP2, DLEU1, RORA, ANKRD44, ZNF573, ZNF208, ZNF568, FGD4, ZNF333, ASH1L, ZNF17, DPY19L2P2, ATAD2B, BIRC6, HYCC2, ZNF470, DMD, ZNF717, ZNF559-ZNF177, ZNF483, WDFY3, ZBTB20,
ZNF26, LNPEP, TMEM212, ZNF44, ZNF91, ABCC9, ZNF774, NCMAP, LONP2, RP11-47I22.4, ZNF780A, CTD-2245F17.3, ZNF680, MCPH1, ZNF772, ZNF554, ZNF234, PHC3, FNIP1, SMG1P5, CYB5R5, ZNF431, UBR2, ZNF782, SSTR2,
RBMS3, KRIT1, NUGGC, STK3, ARHGAP5, ZNF559, ZNF805, LRRC57, USP8, PEX1, DDX60, KAT6B, DDX60L, RPSAP36, USH2A, AGO3, CEP350, ANKRD26, ZNF141, KIF6, GTPBP10, SMG1P3, MPV17L, ZNF615, PCDHB11,
ZNF529, OPRD1, MAP3K2, ADGRB3, STX17, GUCY1A2, CAPS2, ITGA9, LPP, PUS7L, ZNF407, SPG11, ZNF426, GPATCH2L, CEP112, ARL17B, NMNAT1, CRYBG3, MORC3, ZNF790, ZNF728, VPS8, KIAA2012, ZNF37A, ZNF548,
ERCC6L2, RALGAPA1, ZNF250, CEP192, TPH2, ZNF225, CCDC122, DLG2, REV3L, RP11-153M7.3, QTMAN, ANKRD36C, CRX, RICTOR, ZNF549, TMEM144, HNRNPA1P54, SNX13, ASB3, NPFFR1, PXMP4, ZNF493, BLTP1, DENND4C, RASAL2,
HDAC9, SMARCA2, TDRD3, ZNF595, SIDT1, KIR3DX1, CA5A, PRELID2, ZSCAN30, DENND6A, ADAM32, TCEANC2, DIS3L, CCDC7, SFMBT2, C6orf163, UBR1, MACROD2, SENP7, ADGRE2, GARNL3, ANO5, HELB, CCDC144BP, MINDY2,
PCNX1, FGGY, STK33, MCM9, AKR1B15, AL023806.1, HCFC2, CTD-2554C21.2, TULP4, FLACC1, RP11-176H8.1, PDE6A, CH17-472G23.4, HYKK, SCAND2P, TRAPPC8, ZNF490, ALPK1, DNAI4, ZNF37BP, EPC1, ESR1, KCNB1, LAMA2, ZNF233,
GPHN, SZT2, PDE12, GK5, GOLGA8R, GLIPR1L2, OR7D2, HIPK3, RNF180, CUL5, KLF12, GDAP2, GPR137C, ZFP14, USP45, ZNF510, RP11-536C10.3, SMG1, PCDH9, HTN3, ADGRD2, FAM47E, AKAP13, MFAP3, FANCC,
ZNF619, VCPIP1, ZNF844, NCOR1, CCDC30, POU5F2, DGKE, ZFX, SRGAP3, BDP1, PHLDB2, RP11-226E21.4, FAM135A, ZNF569, CCDC186, DNAL1, SPEF2, ARFGEF1, EFCAB3, TMEM213, NBEAL1, SAG, ZNF460, ZNF570, AKAP9,
SCAF8, FILIP1, SYNE2, MPDZ, CEP43, RP11-169L17.3, SLC12A6, ZNF268, PPP1R9A, ZC3H12C, FRY, CA5B, PDCD6IPP2, MAP3K4, CCR4, ANK2, FAM227A, EEF2K, CNKSR3, APOL4, AC000367.1, HECTD1, RAPGEF2, HECW2, XIAP,
SCAF11, KLF8, IKZF2, PFN1P2, ZSCAN20, ZNF736, GIGYF2, DPY19L4, HEATR5B, MBD5, SLC16A10, BRD10, UBR5, ZBTB44, RGPD8, SETX, KALRN, ZNF557, APC, ZNF585B, PTPRG, EFHC1, SETDB2, MAGI1, C15orf40

Transcription factor: ZNF283 (zinc finger protein 283)
